Organism: Homo sapiens
Source: Enrichr library CellMarker Augmented 2021
Set type: marker genes of a cell type
Resource: http://biocc.hrbmu.edu.cn/CellMarker/

Genes (24):
CD33, CD3E, CD9, PTPRC, CD3D, IL6R, CR1, FCGR2B, IL2RA, FCGR1A, FCGR2A, FCER2, KIT, IL3RA, FCER1A, ENPP3, IL2, IL5RA, FUT4, CD3G, CSF2RA, CD24, FCGR2C, SPN

Set: Mast cell:Undefined
